GO term: CAAX-box protein processing
Species: Rattus norvegicus
Database: Gene Ontology annotations
Description: The second process in a series of specific posttranslational modifications to the CAAX box region of CAAX box proteins, in which the last three amino acids of the protein (AAX) are removed by proteolysis.
Identifier: GO:0071586
Parent terms: is a protein processing; part of CAAX-box protein maturation
Aspect: biological process
Evidence codes: IBA biological aspect of ancestor; IEA electronic annotation; ISO sequence orthology; ISS sequence or structural similarity

Genes annotated directly (2):
- Rce1 (Ras converting CAAX endopeptidase 1): involved in, IEA; ISS; IBA; ISO
- Zmpste24 (zinc metallopeptidase STE24): involved in, IEA; IBA

Genes annotated directly: involved in, ISO (4):
- Usp17la (ubiquitin specific peptidase 17-like A)
- Usp17la2 (ubiquitin specific peptidase 17-like a2)
- Usp17lh (ubiquitin specific peptidase 17 like H)
- Usp17l8 (ubiquitin specific peptidase 17 like family member 8)
